GO term: positive regulation of interleukin-5 production
Species: Canis lupus familiaris
Database: Gene Ontology annotations
Description: Any process that activates or increases the frequency, rate, or extent of interleukin-5 production.
Identifier: GO:0032754
Synonyms: positive regulation of IL-5 production; up regulation of interleukin-5 production; up-regulation of interleukin-5 production; upregulation of interleukin-5 production
Parent terms: is a positive regulation of cytokine production; is a regulation of interleukin-5 production
Regulates: positively regulates interleukin-5 production
Aspect: biological process
Evidence codes: IBA biological aspect of ancestor; IEA electronic annotation

Genes annotated directly (1):
- TSLP (thymic stromal lymphopoietin): involved in, IBA; IEA

Genes annotated directly: involved in, IEA (6):
IL9, RARA, GATA3, PRKCZ, IL1RAP, CRLF2
